Organism: Homo sapiens
Source: Enrichr library CellMarker 2024
Set type: marker genes of a cell type
Resource: http://bio-bigdata.hrbmu.edu.cn/CellMarker/

Genes (15):
CCL17, CCL22, CD209, CD52, CD83, CD86, CLEC4C, HLA-DQA2, HSD11B1, ID2, IL3RA, IRF4, NPR1, PPFIBP2, S100A1

Gene set: Dendritic Cell Stomach Human
